# reddish skin

Organism: Mus musculus (genes given as human orthologs)
Source: Harmonizome dataset MPO Gene-Phenotype Associations
Set type: phenotype
Association: gene-phenotype associations from phenotyping studies of knockout mice
Measurement: association by various assays depending on phenotype

Genes (28):
- XPA (XPA, DNA damage recognition and repair factor)
- ELOVL1 (ELOVL fatty acid elongase 1)
- ABCA12 (ATP binding cassette subfamily A member 12)
- NFKBIZ (NFKB inhibitor zeta)
- LAMC2 (laminin subunit gamma 2)
- PSTPIP2 (proline-serine-threonine phosphatase interacting protein 2)
- NFKBIA (NFKB inhibitor alpha)
- ST14 (ST14 transmembrane serine protease matriptase)
- IL36RN (interleukin 36 receptor antagonist)
- ALOX12B (arachidonate 12-lipoxygenase, 12R type)
- SPINK5 (serine peptidase inhibitor Kazal type 5)
- ERCC2 (ERCC excision repair 2, TFIIH core complex helicase subunit)
- SOCS3 (suppressor of cytokine signaling 3)
- CERS3 (ceramide synthase 3)
- CTSE (cathepsin E)
- RELB (RELB proto-oncogene, NF-kB subunit)
- SHARPIN (SHANK associated RH domain interactor)
- DGAT1 (diacylglycerol O-acyltransferase 1)
- E2F2 (E2F transcription factor 2)
- ELOVL4 (ELOVL fatty acid elongase 4)
- TGM1 (transglutaminase 1)
- IRF2 (interferon regulatory factor 2)
- ITGB2 (integrin subunit beta 2)
- GBA1 (glucosylceramidase beta 1)
- PKP3 (plakophilin 3)
- KIT (KIT proto-oncogene, receptor tyrosine kinase)
- DSG4 (desmoglein 4)
- KRT10 (keratin 10)

Link: http://www.informatics.jax.org/searches/Phat.cgi?id=MP:0001190
